# invasive growth: increased (part 1 of 4)

Organism: Saccharomyces cerevisiae S288C
Source: Saccharomyces Genome Database phenotype annotations

Penetration of cells into a solid substrate during filamentous growth.

Genes whose perturbation gives this phenotype (598):
- AAD15: overexpression, homozygous diploid, systematic mutation set, nitrogen-sufficient medium, agar invasion score: 0.95; enhanced pseudohyphal growth, based on elevated invasiveness PMID:23410832
- ABP1: overexpression, homozygous diploid, systematic mutation set, nitrogen-sufficient medium, agar invasion score: 0.99; enhanced pseudohyphal growth, based on elevated invasiveness PMID:23410832
- ABP140: overexpression, homozygous diploid, systematic mutation set, nitrogen-sufficient medium, agar invasion score: 0.99; enhanced pseudohyphal growth, based on elevated invasiveness PMID:23410832
- ACO2: overexpression, homozygous diploid, systematic mutation set, nitrogen-sufficient medium, agar invasion score: 0.99; enhanced pseudohyphal growth, based on elevated invasiveness PMID:23410832
- ACT1: overexpression, homozygous diploid, systematic mutation set, nitrogen-sufficient medium, agar invasion score: 0.96; enhanced pseudohyphal growth, based on elevated invasiveness PMID:23410832
- ADR1: overexpression, homozygous diploid, systematic mutation set, nitrogen-sufficient medium, agar invasion score: 0.98; enhanced pseudohyphal growth, based on elevated invasiveness PMID:23410832
- ADY4: overexpression, homozygous diploid, systematic mutation set, nitrogen-sufficient medium, agar invasion score: 0.99; enhanced pseudohyphal growth, based on elevated invasiveness PMID:23410832
- AFR1: overexpression, homozygous diploid, systematic mutation set, nitrogen-sufficient medium, agar invasion score: 0.97; enhanced pseudohyphal growth, based on elevated invasiveness PMID:23410832
- AGC1: overexpression, homozygous diploid, systematic mutation set, nitrogen-sufficient medium, agar invasion score: 0.96; enhanced pseudohyphal growth, based on elevated invasiveness PMID:23410832
- AGP1: overexpression, homozygous diploid, systematic mutation set, nitrogen-sufficient medium, agar invasion score: 0.99; enhanced pseudohyphal growth, based on elevated invasiveness PMID:23410832
- AGP3: overexpression, homozygous diploid, systematic mutation set, nitrogen-sufficient medium, agar invasion score: 0.97; enhanced pseudohyphal growth, based on elevated invasiveness PMID:23410832
- AIM14: overexpression, classical genetics, SC-galactose, improved invasive growth using the plate-washing assay PMID:33671669
- AIM20: overexpression, homozygous diploid, systematic mutation set, nitrogen-sufficient medium, agar invasion score: 0.96; enhanced pseudohyphal growth, based on elevated invasiveness PMID:23410832
- AIM24: overexpression, homozygous diploid, systematic mutation set, nitrogen-sufficient medium, agar invasion score: 0.98; enhanced pseudohyphal growth, based on elevated invasiveness PMID:23410832
- AIM34: overexpression, homozygous diploid, systematic mutation set, nitrogen-sufficient medium, agar invasion score: 0.97; enhanced pseudohyphal growth, based on elevated invasiveness PMID:23410832
- AIM44: overexpression, homozygous diploid, systematic mutation set, nitrogen-sufficient medium, agar invasion score: 0.99; enhanced pseudohyphal growth, based on elevated invasiveness PMID:23410832
- AIM45: overexpression, homozygous diploid, systematic mutation set, nitrogen-sufficient medium, agar invasion score: 0.96; enhanced pseudohyphal growth, based on elevated invasiveness PMID:23410832
- AKR1: overexpression, homozygous diploid, systematic mutation set, nitrogen-sufficient medium, agar invasion score: 0.96; enhanced pseudohyphal growth, based on elevated invasiveness PMID:23410832
- AKR2: overexpression, homozygous diploid, systematic mutation set, nitrogen-sufficient medium, agar invasion score: 0.96; enhanced pseudohyphal growth, based on elevated invasiveness PMID:23410832
- ALA1: overexpression, homozygous diploid, systematic mutation set, nitrogen-sufficient medium, agar invasion score: 0.98; enhanced pseudohyphal growth, based on elevated invasiveness PMID:23410832
- ALK2: overexpression, homozygous diploid, systematic mutation set, nitrogen-sufficient medium, agar invasion score: 0.98; enhanced pseudohyphal growth, based on elevated invasiveness PMID:23410832
- ALO1: overexpression, homozygous diploid, systematic mutation set, nitrogen-sufficient medium, agar invasion score: 0.99; enhanced pseudohyphal growth, based on elevated invasiveness PMID:23410832
- ALR2: overexpression, homozygous diploid, systematic mutation set, nitrogen-sufficient medium, agar invasion score: 0.96; enhanced pseudohyphal growth, based on elevated invasiveness PMID:23410832
- ANR2: overexpression, homozygous diploid, systematic mutation set, nitrogen-sufficient medium, agar invasion score: 0.99; enhanced pseudohyphal growth, based on elevated invasiveness PMID:23410832
- ANY1: overexpression, homozygous diploid, systematic mutation set, nitrogen-sufficient medium, agar invasion score: 0.99; enhanced pseudohyphal growth, based on elevated invasiveness PMID:23410832
- APC9: overexpression, homozygous diploid, systematic mutation set, nitrogen-sufficient medium, agar invasion score: 0.94; enhanced pseudohyphal growth, based on elevated invasiveness PMID:23410832
- APJ1: overexpression, homozygous diploid, systematic mutation set, nitrogen-sufficient medium, agar invasion score: 0.98; enhanced pseudohyphal growth, based on elevated invasiveness PMID:23410832
- APL2: overexpression, homozygous diploid, systematic mutation set, nitrogen-sufficient medium, agar invasion score: 0.95; enhanced pseudohyphal growth, based on elevated invasiveness PMID:23410832
- ARF1: overexpression, homozygous diploid, systematic mutation set, nitrogen-sufficient medium, agar invasion score: 0.95; enhanced pseudohyphal growth, based on elevated invasiveness PMID:23410832
- ARG82: overexpression, homozygous diploid, systematic mutation set, nitrogen-sufficient medium, agar invasion score: 0.97; enhanced pseudohyphal growth, based on elevated invasiveness PMID:23410832
- ARH1: overexpression, homozygous diploid, systematic mutation set, nitrogen-sufficient medium, agar invasion score: 0.97; enhanced pseudohyphal growth, based on elevated invasiveness PMID:23410832
- ARK1 (serine/threonine protein kinase ARK1): overexpression, homozygous diploid, systematic mutation set, nitrogen-sufficient medium, agar invasion score: 0.99; enhanced pseudohyphal growth, based on elevated invasiveness PMID:23410832
- ARP5: overexpression, homozygous diploid, systematic mutation set, nitrogen-sufficient medium, agar invasion score: 0.96; enhanced pseudohyphal growth, based on elevated invasiveness PMID:23410832
- ARP8: overexpression, homozygous diploid, systematic mutation set, nitrogen-sufficient medium, agar invasion score: 0.99; enhanced pseudohyphal growth, based on elevated invasiveness PMID:23410832
- ASA1: overexpression, homozygous diploid, systematic mutation set, nitrogen-sufficient medium, agar invasion score: 0.94; enhanced pseudohyphal growth, based on elevated invasiveness PMID:23410832
- ATG1: overexpression, homozygous diploid, systematic mutation set, nitrogen-sufficient medium, agar invasion score: 0.99; enhanced pseudohyphal growth, based on elevated invasiveness PMID:23410832
- ATG13: overexpression, homozygous diploid, systematic mutation set, nitrogen-sufficient medium, agar invasion score: 0.95; enhanced pseudohyphal growth, based on elevated invasiveness PMID:23410832
- ATG14: overexpression, homozygous diploid, systematic mutation set, nitrogen-sufficient medium, agar invasion score: 0.96; enhanced pseudohyphal growth, based on elevated invasiveness PMID:23410832
- ATG20: overexpression, homozygous diploid, systematic mutation set, nitrogen-sufficient medium, agar invasion score: 0.95; enhanced pseudohyphal growth, based on elevated invasiveness PMID:23410832
- ATG41 (Atg41p): overexpression, homozygous diploid, systematic mutation set, nitrogen-sufficient medium, agar invasion score: 0.99; enhanced pseudohyphal growth, based on elevated invasiveness PMID:23410832
- ATH1: overexpression, homozygous diploid, systematic mutation set, nitrogen-sufficient medium, agar invasion score: 0.99; enhanced pseudohyphal growth, based on elevated invasiveness PMID:23410832
- ATP25: overexpression, homozygous diploid, systematic mutation set, nitrogen-sufficient medium, agar invasion score: 0.95; enhanced pseudohyphal growth, based on elevated invasiveness PMID:23410832
- AVT3: overexpression, homozygous diploid, systematic mutation set, nitrogen-sufficient medium, agar invasion score: 0.99; enhanced pseudohyphal growth, based on elevated invasiveness PMID:23410832
- AXL1: null, classical genetics PMID:15944156
- AZF1: overexpression, homozygous diploid, systematic mutation set, nitrogen-sufficient medium, agar invasion score: 0.99; enhanced pseudohyphal growth, based on elevated invasiveness PMID:23410832
- BAR1: overexpression, homozygous diploid, systematic mutation set, nitrogen-sufficient medium, agar invasion score: 0.97; enhanced pseudohyphal growth, based on elevated invasiveness PMID:23410832
- BAS1 (Bas1p): null, classical genetics PMID:23223039
- BCH2: overexpression, homozygous diploid, systematic mutation set, nitrogen-sufficient medium, agar invasion score: 0.98; enhanced pseudohyphal growth, based on elevated invasiveness PMID:23410832
- BDF1: overexpression, homozygous diploid, systematic mutation set, nitrogen-sufficient medium, agar invasion score: 0.94; enhanced pseudohyphal growth, based on elevated invasiveness PMID:23410832
- BMH1: overexpression, homozygous diploid, systematic mutation set, nitrogen-sufficient medium, agar invasion score: 0.97; enhanced pseudohyphal growth, based on elevated invasiveness PMID:23410832; overexpression, classical genetics, galactose (2%), hyper-invasive growth identified using the plate-washing assay PMID:33335117
- BMH2: overexpression, classical genetics, galactose (2%), hyper-invasive growth identified using the plate-washing assay PMID:33335117
- BMS1: overexpression, homozygous diploid, systematic mutation set, nitrogen-sufficient medium, agar invasion score: 0.94; enhanced pseudohyphal growth, based on elevated invasiveness PMID:23410832
- BNA2: overexpression, homozygous diploid, systematic mutation set, nitrogen-sufficient medium, agar invasion score: 0.98; enhanced pseudohyphal growth, based on elevated invasiveness PMID:23410832
- BNI4: overexpression, homozygous diploid, systematic mutation set, nitrogen-sufficient medium, agar invasion score: 0.99; enhanced pseudohyphal growth, based on elevated invasiveness PMID:23410832
- BOI2: overexpression, homozygous diploid, systematic mutation set, nitrogen-sufficient medium, agar invasion score: 0.99; enhanced pseudohyphal growth, based on elevated invasiveness PMID:23410832
- BRF1: overexpression, homozygous diploid, systematic mutation set, nitrogen-sufficient medium, agar invasion score: 0.99; enhanced pseudohyphal growth, based on elevated invasiveness PMID:23410832
- BRL1: overexpression, homozygous diploid, systematic mutation set, nitrogen-sufficient medium, agar invasion score: 0.95; enhanced pseudohyphal growth, based on elevated invasiveness PMID:23410832
- BUD7: overexpression, homozygous diploid, systematic mutation set, nitrogen-sufficient medium, agar invasion score: 0.99; enhanced pseudohyphal growth, based on elevated invasiveness PMID:23410832
- CAF40: overexpression, homozygous diploid, systematic mutation set, nitrogen-sufficient medium, agar invasion score: 0.96; enhanced pseudohyphal growth, based on elevated invasiveness PMID:23410832
- CAJ1: overexpression, homozygous diploid, systematic mutation set, nitrogen-sufficient medium, agar invasion score: 0.97; enhanced pseudohyphal growth, based on elevated invasiveness PMID:23410832
- CBF5: overexpression, homozygous diploid, systematic mutation set, nitrogen-sufficient medium, agar invasion score: 0.97; enhanced pseudohyphal growth, based on elevated invasiveness PMID:23410832
- CBK1 (serine/threonine protein kinase CBK1): overexpression, homozygous diploid, systematic mutation set, nitrogen-sufficient medium, agar invasion score: 0.99; enhanced pseudohyphal growth, based on elevated invasiveness PMID:23410832
- CCT6: overexpression, homozygous diploid, systematic mutation set, nitrogen-sufficient medium, agar invasion score: 0.99; enhanced pseudohyphal growth, based on elevated invasiveness PMID:23410832
- CCZ1: overexpression, homozygous diploid, systematic mutation set, nitrogen-sufficient medium, agar invasion score: 0.96; enhanced pseudohyphal growth, based on elevated invasiveness PMID:23410832
- CDC28 (cyclin-dependent serine/threonine-protein kinase CDC28): overexpression, homozygous diploid, systematic mutation set, nitrogen-sufficient medium, agar invasion score: 0.99; enhanced pseudohyphal growth, based on elevated invasiveness PMID:23410832
- CDC31: overexpression, homozygous diploid, systematic mutation set, nitrogen-sufficient medium, agar invasion score: 0.97; enhanced pseudohyphal growth, based on elevated invasiveness PMID:23410832
- CDC60: overexpression, homozygous diploid, systematic mutation set, nitrogen-sufficient medium, agar invasion score: 0.98; enhanced pseudohyphal growth, based on elevated invasiveness PMID:23410832
- CDH1: overexpression, homozygous diploid, systematic mutation set, nitrogen-sufficient medium, agar invasion score: 0.99; enhanced pseudohyphal growth, based on elevated invasiveness PMID:23410832
- CDS1: overexpression, homozygous diploid, systematic mutation set, nitrogen-sufficient medium, agar invasion score: 0.99; enhanced pseudohyphal growth, based on elevated invasiveness PMID:23410832
- CEP3: overexpression, homozygous diploid, systematic mutation set, nitrogen-sufficient medium, agar invasion score: 0.96; enhanced pseudohyphal growth, based on elevated invasiveness PMID:23410832
- CHS2: overexpression, classical genetics, nitrogen limiting, increased invasive growth relative to wt in nitrogen-limiting media PMID:39245192
- CIN10: overexpression, homozygous diploid, systematic mutation set, nitrogen-sufficient medium, agar invasion score: 0.97; enhanced pseudohyphal growth, based on elevated invasiveness PMID:23410832
- CIN5 (Cin5p): overexpression, homozygous diploid, systematic mutation set, nitrogen-sufficient medium, agar invasion score: 0.99; enhanced pseudohyphal growth, based on elevated invasiveness PMID:23410832
- CIR2: overexpression, homozygous diploid, systematic mutation set, nitrogen-sufficient medium, agar invasion score: 0.98; enhanced pseudohyphal growth, based on elevated invasiveness PMID:23410832
- CIT2: overexpression, homozygous diploid, systematic mutation set, nitrogen-sufficient medium, agar invasion score: 0.94; enhanced pseudohyphal growth, based on elevated invasiveness PMID:23410832
- CKB2: overexpression, homozygous diploid, systematic mutation set, nitrogen-sufficient medium, agar invasion score: 0.96; enhanced pseudohyphal growth, based on elevated invasiveness PMID:23410832
- CKS1: overexpression, homozygous diploid, systematic mutation set, nitrogen-sufficient medium, agar invasion score: 0.99; enhanced pseudohyphal growth, based on elevated invasiveness PMID:23410832
- CLB2 (B-type cyclin CLB2): overexpression, homozygous diploid, systematic mutation set, nitrogen-sufficient medium, agar invasion score: 0.95; enhanced pseudohyphal growth, based on elevated invasiveness PMID:23410832
- CLB6 (B-type cyclin CLB6): overexpression, homozygous diploid, systematic mutation set, nitrogen-sufficient medium, agar invasion score: 0.99; enhanced pseudohyphal growth, based on elevated invasiveness PMID:23410832
- CMP2: overexpression, homozygous diploid, systematic mutation set, nitrogen-sufficient medium, agar invasion score: 0.99; enhanced pseudohyphal growth, based on elevated invasiveness PMID:23410832
- COQ6: overexpression, homozygous diploid, systematic mutation set, nitrogen-sufficient medium, agar invasion score: 0.98; enhanced pseudohyphal growth, based on elevated invasiveness PMID:23410832
- COX20: overexpression, homozygous diploid, systematic mutation set, nitrogen-sufficient medium, agar invasion score: 0.99; enhanced pseudohyphal growth, based on elevated invasiveness PMID:23410832
- CPR1: overexpression, homozygous diploid, systematic mutation set, nitrogen-sufficient medium, agar invasion score: 0.96; enhanced pseudohyphal growth, based on elevated invasiveness PMID:23410832
- CQD1: overexpression, homozygous diploid, systematic mutation set, nitrogen-sufficient medium, agar invasion score: 0.98; enhanced pseudohyphal growth, based on elevated invasiveness PMID:23410832
- CQD2: overexpression, homozygous diploid, systematic mutation set, nitrogen-sufficient medium, agar invasion score: 0.99; enhanced pseudohyphal growth, based on elevated invasiveness PMID:23410832
- CRM1 (exportin CRM1): overexpression, homozygous diploid, systematic mutation set, nitrogen-sufficient medium, agar invasion score: 0.99; enhanced pseudohyphal growth, based on elevated invasiveness PMID:23410832
- CSC1: overexpression, homozygous diploid, systematic mutation set, nitrogen-sufficient medium, agar invasion score: 0.99; enhanced pseudohyphal growth, based on elevated invasiveness PMID:23410832
- CTF13: overexpression, homozygous diploid, systematic mutation set, nitrogen-sufficient medium, agar invasion score: 0.99; enhanced pseudohyphal growth, based on elevated invasiveness PMID:23410832
- CTM1: overexpression, homozygous diploid, systematic mutation set, nitrogen-sufficient medium, agar invasion score: 0.96; enhanced pseudohyphal growth, based on elevated invasiveness PMID:23410832
- CUE3: overexpression, homozygous diploid, systematic mutation set, nitrogen-sufficient medium, agar invasion score: 0.94; enhanced pseudohyphal growth, based on elevated invasiveness PMID:23410832
- CUP2 (Cup2p): overexpression, homozygous diploid, systematic mutation set, nitrogen-sufficient medium, agar invasion score: 0.99; enhanced pseudohyphal growth, based on elevated invasiveness PMID:23410832
- CVM2: overexpression, homozygous diploid, systematic mutation set, nitrogen-sufficient medium, agar invasion score: 0.98; enhanced pseudohyphal growth, based on elevated invasiveness PMID:23410832
- CYC8: overexpression, homozygous diploid, systematic mutation set, nitrogen-sufficient medium, agar invasion score: 0.99; enhanced pseudohyphal growth, based on elevated invasiveness PMID:23410832
- CYT1: overexpression, homozygous diploid, systematic mutation set, nitrogen-sufficient medium, agar invasion score: 0.98; enhanced pseudohyphal growth, based on elevated invasiveness PMID:23410832
- DAL1: overexpression, homozygous diploid, systematic mutation set, nitrogen-sufficient medium, agar invasion score: 0.97; enhanced pseudohyphal growth, based on elevated invasiveness PMID:23410832
- DAL4: overexpression, homozygous diploid, systematic mutation set, nitrogen-sufficient medium, agar invasion score: 0.96; enhanced pseudohyphal growth, based on elevated invasiveness PMID:23410832
- DAL80: overexpression, homozygous diploid, systematic mutation set, nitrogen-sufficient medium, agar invasion score: 0.96; enhanced pseudohyphal growth, based on elevated invasiveness PMID:23410832
- DDL1: overexpression, homozygous diploid, systematic mutation set, nitrogen-sufficient medium, agar invasion score: 0.94; enhanced pseudohyphal growth, based on elevated invasiveness PMID:23410832
- DFR1: overexpression, homozygous diploid, systematic mutation set, nitrogen-sufficient medium, agar invasion score: 0.95; enhanced pseudohyphal growth, based on elevated invasiveness PMID:23410832
- DGA1: overexpression, homozygous diploid, systematic mutation set, nitrogen-sufficient medium, agar invasion score: 0.96; enhanced pseudohyphal growth, based on elevated invasiveness PMID:23410832
- DIG1: null, classical genetics, rich medium PMID:14668360; null, classical genetics, increased invasive growth relative to wt in this fMAPK hyperactive mutant PMID:38560781; null, classical genetics, increased invasive growth, based on a plate washing assay, in the absence of mating-specific genes ( PMID:38560781
- DJP1: overexpression, homozygous diploid, systematic mutation set, nitrogen-sufficient medium, agar invasion score: 0.98; enhanced pseudohyphal growth, based on elevated invasiveness PMID:23410832
- DMA1: overexpression, homozygous diploid, systematic mutation set, nitrogen-sufficient medium, agar invasion score: 0.97; enhanced pseudohyphal growth, based on elevated invasiveness PMID:23410832
- DOS2: overexpression, homozygous diploid, systematic mutation set, nitrogen-sufficient medium, agar invasion score: 0.98; enhanced pseudohyphal growth, based on elevated invasiveness PMID:23410832
- DOT6: overexpression, homozygous diploid, systematic mutation set, nitrogen-sufficient medium, agar invasion score: 0.98; enhanced pseudohyphal growth, based on elevated invasiveness PMID:23410832
- DPB11: overexpression, homozygous diploid, systematic mutation set, nitrogen-sufficient medium, agar invasion score: 0.99; enhanced pseudohyphal growth, based on elevated invasiveness PMID:23410832
- DPL1: overexpression, homozygous diploid, systematic mutation set, nitrogen-sufficient medium, agar invasion score: 0.98; enhanced pseudohyphal growth, based on elevated invasiveness PMID:23410832
- DPP1: overexpression, homozygous diploid, systematic mutation set, nitrogen-sufficient medium, agar invasion score: 0.99; enhanced pseudohyphal growth, based on elevated invasiveness PMID:23410832
- DSE1: overexpression, classical genetics PMID:19820940; null, classical genetics, YPD (10% glucose), 3.3-fold increase in invasive growth on YPD with 10% glucose PMID:32665277
- DSE2: null, classical genetics, YPD (10% glucose), 3.1-fold increase in invasive growth on YPD with 10% glucose PMID:32665277
- DSE4: overexpression, homozygous diploid, systematic mutation set, nitrogen-sufficient medium, agar invasion score: 0.98; enhanced pseudohyphal growth, based on elevated invasiveness PMID:23410832; null, classical genetics, YPD (10% glucose), 2.9-fold increase in invasive growth on YPD with 10% glucose PMID:32665277
- DSK2: overexpression, homozygous diploid, systematic mutation set, nitrogen-sufficient medium, agar invasion score: 0.96; enhanced pseudohyphal growth, based on elevated invasiveness PMID:23410832
- DUO1: overexpression, homozygous diploid, systematic mutation set, nitrogen-sufficient medium, agar invasion score: 0.97; enhanced pseudohyphal growth, based on elevated invasiveness PMID:23410832
- DUS4 (tRNA dihydrouridine synthase): overexpression, homozygous diploid, systematic mutation set, nitrogen-sufficient medium, agar invasion score: 0.99; enhanced pseudohyphal growth, based on elevated invasiveness PMID:23410832
- EAP1: overexpression, homozygous diploid, systematic mutation set, nitrogen-sufficient medium, agar invasion score: 0.98; enhanced pseudohyphal growth, based on elevated invasiveness PMID:23410832
- EBP2: overexpression, homozygous diploid, systematic mutation set, nitrogen-sufficient medium, agar invasion score: 0.97; enhanced pseudohyphal growth, based on elevated invasiveness PMID:23410832
- ECM13: overexpression, homozygous diploid, systematic mutation set, nitrogen-sufficient medium, agar invasion score: 0.98; enhanced pseudohyphal growth, based on elevated invasiveness PMID:23410832
- ECM22: overexpression, classical genetics PMID:26448198
- ECM25: overexpression, homozygous diploid, systematic mutation set, nitrogen-sufficient medium, agar invasion score: 0.98; enhanced pseudohyphal growth, based on elevated invasiveness PMID:23410832
- ECM32 (RNA helicase): overexpression, homozygous diploid, systematic mutation set, nitrogen-sufficient medium, agar invasion score: 0.97; enhanced pseudohyphal growth, based on elevated invasiveness PMID:23410832
- EDE1: overexpression, homozygous diploid, systematic mutation set, nitrogen-sufficient medium, agar invasion score: 0.96; enhanced pseudohyphal growth, based on elevated invasiveness PMID:23410832
- EDS1: overexpression, homozygous diploid, systematic mutation set, nitrogen-sufficient medium, agar invasion score: 0.98; enhanced pseudohyphal growth, based on elevated invasiveness PMID:23410832
- EFR3: overexpression, homozygous diploid, systematic mutation set, nitrogen-sufficient medium, agar invasion score: 0.99; enhanced pseudohyphal growth, based on elevated invasiveness PMID:23410832
- ELM1: null, classical genetics PMID:8395007
- EMP65: overexpression, homozygous diploid, systematic mutation set, nitrogen-sufficient medium, agar invasion score: 0.95; enhanced pseudohyphal growth, based on elevated invasiveness PMID:23410832
- EMW1: overexpression, homozygous diploid, systematic mutation set, nitrogen-sufficient medium, agar invasion score: 0.98; enhanced pseudohyphal growth, based on elevated invasiveness PMID:23410832
- ENT3: overexpression, homozygous diploid, systematic mutation set, nitrogen-sufficient medium, agar invasion score: 0.97; enhanced pseudohyphal growth, based on elevated invasiveness PMID:23410832
- ENT4: overexpression, homozygous diploid, systematic mutation set, nitrogen-sufficient medium, agar invasion score: 0.97; enhanced pseudohyphal growth, based on elevated invasiveness PMID:23410832
- ERC1: overexpression, homozygous diploid, systematic mutation set, nitrogen-sufficient medium, agar invasion score: 0.99; enhanced pseudohyphal growth, based on elevated invasiveness PMID:23410832
- ERG1: overexpression, homozygous diploid, systematic mutation set, nitrogen-sufficient medium, agar invasion score: 0.97; enhanced pseudohyphal growth, based on elevated invasiveness PMID:23410832
- ERG11: overexpression, homozygous diploid, systematic mutation set, nitrogen-sufficient medium, agar invasion score: 0.97; enhanced pseudohyphal growth, based on elevated invasiveness PMID:23410832
- ERG4: null, classical genetics, hyperinvasive PMID:17895367
- ERI1: null, classical genetics, DL2522 PMID:12832483
- ERO1: overexpression, homozygous diploid, systematic mutation set, nitrogen-sufficient medium, agar invasion score: 0.97; enhanced pseudohyphal growth, based on elevated invasiveness PMID:23410832
- ESA1: overexpression, homozygous diploid, systematic mutation set, nitrogen-sufficient medium, agar invasion score: 0.94; enhanced pseudohyphal growth, based on elevated invasiveness PMID:23410832
- ESC1 (Esc1p): overexpression, homozygous diploid, systematic mutation set, nitrogen-sufficient medium, agar invasion score: 0.99; enhanced pseudohyphal growth, based on elevated invasiveness PMID:23410832
- FAA1: overexpression, homozygous diploid, systematic mutation set, nitrogen-sufficient medium, agar invasion score: 0.99; enhanced pseudohyphal growth, based on elevated invasiveness PMID:23410832
- FAR1: overexpression, homozygous diploid, systematic mutation set, nitrogen-sufficient medium, agar invasion score: 0.97; enhanced pseudohyphal growth, based on elevated invasiveness PMID:23410832
- FAR11: overexpression, homozygous diploid, systematic mutation set, nitrogen-sufficient medium, agar invasion score: 0.96; enhanced pseudohyphal growth, based on elevated invasiveness PMID:23410832
- FHN1: overexpression, homozygous diploid, systematic mutation set, nitrogen-sufficient medium, agar invasion score: 0.97; enhanced pseudohyphal growth, based on elevated invasiveness PMID:23410832; overexpression, classical genetics PMID:26448198
- FIN1: overexpression, homozygous diploid, systematic mutation set, nitrogen-sufficient medium, agar invasion score: 0.97; enhanced pseudohyphal growth, based on elevated invasiveness PMID:23410832
- FIP1: overexpression, homozygous diploid, systematic mutation set, nitrogen-sufficient medium, agar invasion score: 0.99; enhanced pseudohyphal growth, based on elevated invasiveness PMID:23410832
- FIR1: overexpression, homozygous diploid, systematic mutation set, nitrogen-sufficient medium, agar invasion score: 0.99; enhanced pseudohyphal growth, based on elevated invasiveness PMID:23410832
- FLO10: overexpression, classical genetics PMID:19087208
- FLO11: overexpression, classical genetics PMID:19087208; overexpression, classical genetics, SGAL (2% galactose), increased invasive growth on synthetic medium with galactose and amino acids PMID:32665277
- FLO8: overexpression, classical genetics PMID:23223039
- FMP25: overexpression, homozygous diploid, systematic mutation set, nitrogen-sufficient medium, agar invasion score: 0.98; enhanced pseudohyphal growth, based on elevated invasiveness PMID:23410832
- FMP40: overexpression, homozygous diploid, systematic mutation set, nitrogen-sufficient medium, agar invasion score: 0.99; enhanced pseudohyphal growth, based on elevated invasiveness PMID:23410832
- FMP48: overexpression, homozygous diploid, systematic mutation set, nitrogen-sufficient medium, agar invasion score: 0.96; enhanced pseudohyphal growth, based on elevated invasiveness PMID:23410832
- FPR1: overexpression, homozygous diploid, systematic mutation set, nitrogen-sufficient medium, agar invasion score: 0.97; enhanced pseudohyphal growth, based on elevated invasiveness PMID:23410832
- FRE5: overexpression, homozygous diploid, systematic mutation set, nitrogen-sufficient medium, agar invasion score: 0.96; enhanced pseudohyphal growth, based on elevated invasiveness PMID:23410832
- FRT1: overexpression, homozygous diploid, systematic mutation set, nitrogen-sufficient medium, agar invasion score: 0.98; enhanced pseudohyphal growth, based on elevated invasiveness PMID:23410832
